Organism: Homo sapiens
Source: Enrichr library ENCODE and ChEA Consensus TFs from ChIP-X
Set type: target genes near binding peaks of a transcription factor in ChIP experiments

Genes (338):
ACP7, ADAP2, ADGRG2, ADGRL1, ALDH5A1, ALOX15, ANKRD27, ANKRD29, ANKS1B, APLP1, ARFGEF3, ARID4A, ARK2C, ARMH4, ATP6V1C2, ATP8A2, ATRNL1, B3GAT2, B4GALNT2, B4GALNT4, BABAM1, BIK, BLOC1S6, BLVRB, BSX,
BTN1A1, C15orf40, C1QTNF4, C2CD4C, CA11, CA14, CA8, CACNA1A, CADM4, CADPS2, CAMTA1, CASC15, CASKIN1, CCDC124, CCDC171, CCDC39, CCDC88C, CD8A, CDC27, CFAP276, CGN, CHMP4C, CHP2, CLEC4GP1, CLTCL1,
CLUHP3, CNOT1, CNR1, COL26A1, COX16, COX6B2, CPAMD8, CRX, CSPG5, CTDSP1, CTTNBP2, CXADR, CYP1A1, CYS1, DACT3, DCAF11, DLG5, DLL3, DMC1, DOCK8-AS1, DTNB, DUSP26, EBF4, EBI3, EFCAB13,
EFR3B, ELAPOR1, ELOVL4, ELOVL7, EMILIN2, EML2, EML5, ENTREP1, EPOR, ERBB4, ERICH5, ETNPPL, F3, FAM131B, FAM78B, FANCI, FBLN5, FBN3, FOXN4, FREM3, FRG1, FRMD3, FRMD5, FSCN1, GAREM1,
GET3, GIPR, GLS2, GPR12, GRIN2D, GRIN3B, GRM8, GSK3B, GSTCD, GTF2F2, GUCY2D, H1-0, H3-3B, HAPLN4, HAS3, HBA1, HCN2, HDAC9, HDDC3, HES3, HES4, HEY2, HFM1, HRH3, HRK,
HTR1E, IGSF3, IKZF3, IL17C, IL17D, INA, INSM2, INSR, INTS12, IQGAP2, ITGB4, ITIH5, JARID2, JCAD, JPH1, KCNG3, KCNH1, KCNH4, KCNMB2, KCNN1, KDM4A, KIAA0319, KIF5A, KIRREL2, KLHL23,
KLHL35, KPNB1, LAMA3, LDLRAD4, LINC00526, LIPG, LIPT1, LOC100133315, LOC100270746, LOC344967, LOC392232, LOC440461, LOC653486, LONRF2, LRP4, LRRC8B, MAB21L1, MAK, MAPK4, MAPKBP1, MAPRE2, MATN3, MCF2L2, MEGF8, MGAT5B,
MIR3665, MIR4461, MIR504, MIR663A, MLXIPL, MMP15, MMP24, MNAT1, MPND, MPV17L2, MRPS33, MSX2P1, MTRNR2L1, MUS81, MYBPC2, MYO1F, MYOCD, MYRIP, N4BP2, NCAM2, NCCRP1, NCR3LG1, NEIL1, NICOL1, NKX1-2,
NLGN1, NMRK2, NMU, NOG, NOVA2, NPAS1, NTN4, NUP210, OCLN, ODAD2, OLFM2, ORC1, OSBP2, OTOP2, P4HB, PALM3, PAPLN, PCOLCE2, PCP4L1, PDS5B, PDZRN4, PGP, PIANP, PIK3AP1, PKP2,
PLAAT5, PLEKHA7, PLEKHA8, PLLP, PLPPR4, PLXDC1, PLXNA4, PNMT, POMC, PPM1E, PPM1N, PRKCG, PRPF38A, PRPH, PRR11, PRXL2A, PSMA3-AS1, PTH2R, PXMP4, RAB3C, RBP7, RBPMS2, RDH13, REEP1, RGL3,
RGS9BP, RNF121, RNF157, RNF182, ROCK1P1, RPP25, RRAGD, RTBDN, RTN1, RTN2, RTN4RL2, S1PR5, SCAMP5, SCGB1C1, SCGN, SCRT1, SELENOV, SHANK3, SHC2, SHC3, SHISA8, SKA2, SLAIN1, SLC16A9, SLC26A5,
SLC2A4, SLC30A4, SLC4A4, SLC5A5, SLC67A2, SLC9A5, SLCO5A1, SLIRP, SMO, SNTG2, SNX16, SNX32, SOBP, SOX2, SPINK2, SPON1, SPTSSB, SRD5A2, STOX2, STXBP5L, SVEP1, SYT3, TAC1, TACR1, TBC1D10B,
TBC1D3, TBC1D3F, TEKT1, TESK2, TET1, TGFA, TINCR, TLCD4-RWDD3, TMED8, TMEFF2, TMEM121, TMEM145, TMEM150C, TMEM163, TMEM221, TNFSF9, TRHDE, TRPM6, TSGA10, TTI2, TTLL6, TYK2, UBALD2, UBE2I, UCP1,
UNC13A, USF1, VPS35L, WBP1, WDR74, WFDC2, WNT9B, WRN, ZBTB8A, ZDHHC23, ZFR2, ZNF250, ZNF77

Gene set: EZH2_ENCODE
